HILPDA (Homo sapiens): relations recorded in MSigDB transcription factor motif sets

HILPDA has its expression controlled by JUN; MAZ; NRF1.